# PD129713

Organism: Homo sapiens
Source: Probes & Drugs

Targets (6):
- TAAR1 (trace amine associated receptor 1): cellular pActivity 5.77
- HTR3D (5-hydroxytryptamine receptor 3D): biochemical pActivity 6.05
- HTR3B (5-hydroxytryptamine receptor 3B): biochemical pActivity 6.05
- HTR3E (5-hydroxytryptamine receptor 3E): biochemical pActivity 6.05
- HTR3C (5-hydroxytryptamine receptor 3C): biochemical pActivity 6.05
- HTR3A (5-hydroxytryptamine receptor 3A): biochemical pActivity 6.05
